Organism: Homo sapiens
Source: Human Protein Atlas

Genes (205):
AXDND1, CFAP65, ODAD3, ANKUB1, RSPH4A, TTLL9, MDH1B, C11orf16, DRC10, CETN2, EVC2, PLTP, IFT74, ODAD1, MFAP3L, ARMH1, SUGCT, CIMAP3, SVOPL, TUBA4B, TEKT1, DYNLT5, LRRC71, IFT43, DLEC1,
CFAP97D2, CFAP47, DRC9, SNTB1, FDCSP, STK33, FOXJ1, GALNS, VWA3B, NHLRC4, CAPSL, FHAD1, ZMYND10, RSPH1, IFT172, DCDC1, ODAD2, CCDC60, GMNC, CFAP45, LCN12, WDR35, CFAP100, CCDC146, CFAP107,
LRRC9, DNALI1, SPATA18, BCO2, MAPK15, RIPK4, CFAP300, EYA4, NUP62CL, LRIG3, SLC47A2, CFAP95, FAM174A, TTLL4, IL5RA, MORN5, ENSG00000290316, SPAG8, EFHC2, ADGB, CIMIP2B, CFAP276, UBXN10, CROCC2, TMCO4,
C6orf52, TTC29, TTLL10, TTC16, GAS2L2, WDR38, MLF1, CAB39L, DNAH9, AGBL2, HYDIN, GLB1L, DNAAF3, LRRC23, CIBAR2, DRC3, DNAAF1, MFAP2, DNAH11, CFAP126, NT5C1B, FAM81B, CFAP52, CFAP99, TSPAN6,
MTMR11, FAM216B, ST6GALNAC2, CCDC40, AK8, TTC12, C19orf18, C6, CFAP57, IFT70B, COL4A6, CCDC191, CATIP, DNAAF8, ANKRD37, TPPP2, CFAP144, C7orf57, PPP1R42, KLHL21, ATP4B, DNAH5, DNAH10, THADA, KIF27,
RFX2, CCDC81, RIBC1, LRRIQ3, DYNLRB2, ZNF474, PIH1D2, RSPH10B2, TEX9, CFAP70, KCNE1, NFATC2, MORN2, CFAP43, RUVBL1, FANK1, A4GNT, SPAG17, MAT1A, CFAP73, CFAP157, CCDC170, SAXO6, DRC7, DNAI2,
NSUN7, SPAG6, AK7, CFAP91, SRY, HOATZ, DNAI3, ABCC6, CIMIP2C, FBN2, AK1, LRRIQ1, NEK5, CIMAP1B, HEMK1, C20orf96, KATNIP, STMND1, DNAJB13, IFT70A, PFKFB2, CIMIP6, DUSP18, MAP3K19, CLXN,
NEK11, ARMC3, SCGB1D2, DNAH12, EPCIP, CFAP77, GSTA3, SPA17, DRC1, IFT27, AKAP14, FSCB, IQCH, RIBC2, ZC2HC1C, PRR29, COL6A2, BTG4, RGS22, DNAI1, COQ7, F2RL1, AJUBA, SULT1C3, C6orf118,
DNAI4, TEKT2, DYNC2I2, MARCHF10, C1orf141

Gene class: Brain expression cluster 3: Choroid plexus - Cilium
